# AEBP1 (AE binding protein 1)

Organism: Homo sapiens
Source: ChEA3 tissue library, hematopoietic
Content: genes co-expressed with the factor in samples of this tissue

Co-expressed genes (300):
NIBAN3, PAX5, TCF3, BACH2, LOC440461, HIP1R, PITPNM2, SYVN1, IGHM, ASH2LP1, PRKCG, DTX1, KREMEN2, TCL1A, ATP2A3, CD72, BCL7A, TTC7A, CD19, RCSD1, AC131097.4, IGKV2OR2-10, NTN3, CD22, ABCA7,
FOXO6, SBF1, FAM53B, DGKD, INTS1, KLHL14, MYO18A, PIK3C2B, IKZF1, PFKL, RASAL1, AHDC1, LAMA5, CH507-9B2.2, TP53I13, PLEKHA2, TRABD, UTS2R, CDC25B, TRAJ7, CALML6, SPPL2B, LEF1, RASGRP2, FSCN2,
FCRL1, LCN8, PLXNB1, TNK2, ENTPD8, IQSEC3P1, NFATC4, MAPKBP1, CDH24, CD79A, ADARB1, CTC-436K13.4, CDC42BPG, AC104650.1, N4BP3, TRAJ14, CIITA, PIK3CD, UHRF1, TBC1D10C, SKOR1, TRAJ24, CICP22, TRAJ26, RNF224,
TLE5, NEIL1, ARHGEF18, GRAMD4, IKZF2, ADAM23, NOP53, TRAJ1, MAFA, ARHGAP33, AMN, FBRSL1, TRAJ5, RUBCNL, SRRM2, ZHX2, BAHCC1, BCR, SIT1, CARD11, TRAJ29, TRAJ2, MPRIP, CFAP73, NUMA1,
IGLJ1, SEPTIN9, TRAJ39, GLDC, GRAPL, TTYH3, IGLJ6, KMT2D, SPIB, HCFC1, H1-9P, GPR152, AFF3, SMARCA4, MELTF, DBH, MTMR1, SELENOO, PTMA, LRRC14B, CARMIL2, DOK3, RP11-12J10.3, TRAJ13, IGHJ1P,
RP11-435I3.1, TRAJ3, TRAJ4, CRAMP1, IQSEC1, MAPK8IP3, HNRNPA0, SLC34A3, CIC, GPSM1, ZNF296, FPGS, TRAJ21, BTG2, PRR12, DOT1L, MYBPC2, TRAJ52, GRK2, SPTBN1, KIF12, TRAJ51, RAPGEF1, POU2AF1, ICOSLG,
GRID2IP, ZNF316, CCDC187, ZNF608, IGHVII-78-1, ZFP36L1, DPEP1, ABCB4, CXCR4, ZBTB18, IKZF3, IGHJ3P, CICP14, MLXIP, TLR9, PCNX3, ILF3, GRAP, RP11-157F24.1, PBXIP1, TRAJ18, LIMD2, ZNF775, CD81, PRRC2A,
TUBB1P1, TBC1D14, SLC7A3, FCHO1, REPIN1, MYH9, CEP131, NEURL4, RP11-40A7.2, TRAJ17, SEMA6C, LINGO3, MAZ, MKI67, TEP1, KLC2, KDM5C, RP4-816N1.8, ARHGAP45, MKNK2, RP11-472F14.4, SIPA1, IGHV8-51-1, CTD-2207O23.3, PPP1R18,
GCSAM, SLC44A2, FZR1, RABEP2, ZMIZ2, TELO2, CXXC5, FUS, NUP210P3, MYO3A, MIB2, PROB1, SYNE3, CTC-281F24.5, CCND3, MEF2D, SLC25A47P1, ANAPC2, MAFK, CSK, TRAJ48, RP11-216L13.21, SUN2, PARP10, SNRNP70,
DBN1, KIFC1, ERGIC1, RIPOR1, H1-10, CSNK1G2, KB-1572G7.5, IZUMO4, LMNB1, SCAF1, PRRC2B, DDX54, BRD2, MTA1, TMEM259, ZMIZ1, NDOR1, RPL36P4, SF1, UHRF2, PPP1R9B, KYNUP3, PTK2B, TRAF4, ORMDL3,
SCN4A, INPPL1, KMT2B, SRCAP, AC072052.7, ACSS1, RP13-766D20.1, MYO7B, JUND, CBX4, CYFIP2, PARP15, AP1B1, DDX17, LRCH4, MLN, CD24, KLF16, SGSM3, SLC35E2B, CLASRP, HNRNPUL2, FMNL3, MYO15B, RNF44,
GIGYF1, RAPGEF5, ABHD15, PPP1R12C, MSI2, USF2, TRAJ19, RP11-958N24.1, TMEM131L, BTBD6, C15orf62, RBM38, RP11-25C15.1, MDGA1, H2AX, GNG7, CORO2B, PPP2R3B, RAG1, INCENP, LRRC45, CLSTN1, SH2B2, PHRF1, HNRNPL
